# bronchus (part 1 of 2)

Organism: Homo sapiens
Source: Harmonizome dataset HPA Tissue Protein Expression Profiles
Set type: tissue
Association: protein-tissue associations by differential expression of protein across tissues
Measurement: protein expression by immunohistochemistry

Either of the two primary divisions of the trachea that lead respectively into the right and the left lung. (BRENDA Tissue and Enzyme Source Ontology, BTO_0001340)

High expression (3157):
OR10G3, ENTREP3, AMZ2, DUSP6, MTMR3, AARD, MDH1B, CBLL2, LINC02914, HMBOX1, VSTM5, CAPN2, BSCL2, FAM25C, FAM25A, ZFP69B, EOGT, BAZ2B, TBATA, MRPL24, FOXF1, LOC399716, WASF3, LOC151174, COLEC11,
KIF21A, BAMBI, CTXN1, LOC101928623, LRTM3, NPFFR1, SHOC2, ANKRD35, CFAP77, TEKT2, TCTN2, KAZN, WDR44, KIF13A, RUVBL1, ANKRD23, VPS13C, WDR54, DIRAS1, FHAD1, CCDC134, SLC9A7, UBXN10, TBX4, CTF1,
CTNND1, SREK1IP1, TMEM161A, SNAPC5, ADAMTS12, PDE1C, MTCH2, SLC22A25, PNLDC1, TEKT1, PDZD4, MOB2, HEPN1, CDS1, UPF3A, KIF3A, HAGH, ACTL6B, SOWAHC, UBE2I, NDOR1, MPDZ, ANKUB1, FKBP10, EXD3,
ENTREP2, ZNF665, ZBTB48, RSPO3, SLC38A6, TCF4, SARS2, ABITRAM, ZHX1-C8orf76, C8orf76, SCGB1A1, PIK3R3, CPLANE1, CRIP1, SLC12A4, LRRC45, CLCA2, MSANTD4, FAM199X, LOC102723646, ARID5A, MROH2B, LZTFL1, CCDC97, TTC23L,
BTBD9, PITPNM1, RUFY2, DMBX1, RAB44, GPATCH2L, CLK4, POLR1F, OAZ1, ANGPTL2, LIPG, ATP9B, KCNH5, DUS4L, SAXO2, CNOT6L, AK7, TRANK1, ZBTB8A, GPR62, ARL15, POP7, CEP78, TSSK3, PWP2,
TAF1D, ALOX15, UTRN, RMI1, INPP4A, ENKD1, TNFRSF12A, CLEC16A, AMACR, BMPR2, PCDHA2, CABCOCO1, CACNA1G, NEK5, GRXCR1, CYP1A1, FER1L6, IFT25, COPS9, CTDSP2, PROS1, ZNF586, RAPGEF4, TBCEL, DLG2,
POSTN, LOC400706, DLEC1, CDC26, JPT2, JAM3, EYA4, ADGRF2P, XYLT1, TBC1D8, NRBF2, PDE8A, YY1AP1, GON4L, CYB5D1, ROBO2, TOMM70, MRPS16, CETN2, JHY, ALDH3B1, PPP4R4, CHKA, UTP23, DNAL4,
ABTB2, SAMD4B, ARID4B, TPPP2, FAM91A1, KDM5D, RINT1, CIBAR2, ZNF20, CFAP119, RTKN, SYCP1, MRPL14, CC2D2B, SPRY4, DLEU7, TBCB, INTS6L, RIC8A, PICK1, MBNL1, PROKR1, KCNE4, GPC5, STYXL1,
TINAG, GPRC5A, ZBTB8B, ANKRD13B, SPINK8, TMEM171, SLC66A1, TP53TG5, FAM180A, SASH1, SLC22A7, CIMAP1B, FAM81A, LRRC7, MARCHF5, PRMT2, LENG1, KATNA1, ARMC3, NDUFS2, MRGPRG, UBLCP1, KSR2, AOPEP, ANKRD45,
CABP7, VTA1, NDRG4, FAM177A1, ZNF831, HTR1F, SPATA33, OR13C3, CHMP5, LRRC24, VWA3B, SEC16A, MCPH1, AAMP, GTPBP8, DIMT1, OTUD6A, CPXCR1, DNAJC4, DUSP1, NME8, BCR, ABCC10, C8orf44, ELF3,
GFUS, KCND3, RHOU, VDAC3, ZC4H2, MAPRE3, TFPI, CNKSR2, IFNG, KLHL4, HCFC1, BMI1, COX19, IFNGR2, TUBB2B, DDX27, CFAP70, TEF, FPGS, OXTR, KBTBD4, MAGEA8, KATNAL1, UPRT, SMG8,
HTT, SLC35D3, NXNL1, DLL3, LPGAT1, CD2BP2, ZNF582, RAB43, TBC1D30, RRAD, COL8A1, KRT10-AS1, BTN2A1, OR5D16, LOC101927481, PCDHB8, MRPL11, KIF4B, KIF4A, MFSD8, GPN1, ZBTB14, CCNB3, TUBB4A, PHTF1,
FAM24A, FAM24B, CFAP52, ICE1, GUCY2C, GOLGA6L4, ZCCHC4, PCDH19, TUBB6, TUBB3, CD99L2, CAPS, PPP1R12A, ANKRD65, CFAP74, ADRB2, CCNC, ELMO2, PCDHB6, ABCA10, CETN1, MS4A8, KCNA2, ACTL8, PKDREJ,
DNAI7, KCNK3, AGRP, TMEM237, ST3GAL6, ADCY6, IQUB, MNS1, TMEM231, LIMK2, C5AR2, UBTD2, SPANXA1, SPANXD, SPANXC, SPANXB1, HSBP1, AADACL4, RSPH9, IDI1, ANGPTL6, UBR5, ACAN, PGM2L1, RPGRIP1L,
CCNJL, SPATA7, DYNLT4, CFAP100, CATSPER4, C5orf24, PELI1, PELI2, DYDC1, LOC102725420, ZNF529, ENOSF1, IMPA1, NPVF, CCDC39, INAFM1, STXBP2, ZMAT1, CROCC, CFAP161, UFSP2, PRMT6, CDHR3, BCL9, ZBTB17,
TBX10, TUBA3C, TUBA3E, TUBA3D, CDH12, CHRNA3, RFX2, TEAD3, ADGRD1, TMEM38B, MYOD1, PLXDC1, BBC3, RNPEPL1, PRC1, GNRH1, LIAT1, TCTN3, MTSS2, DHX58, NUDT5, VLDLR, SYTL5, TKTL2, CLRN3,
ROPN1L, LY6G6D, LPCAT1, SAC3D1, SMAD5, NCAN, CIT, LCMT1, DNAL1, DYNC2LI1, SLC61A1, DCDC2B, ZIM3, PHYHIPL, FAAH2, KCTD8, OSBPL10, IGFBP4, ZNF212, DNAH5, IGF2BP1, DBX2, CDX4, HMGB3, PCM1,
SNTN, BBS10, RPGRIP1, RIMKLB, DENND2C, SRPRA, SNRNP200, EOLA1, EOLA2, ANKIB1, UFC1, NOC2L, FAU, C12orf75, RFX3, CFAP57, TCN2, TEX55, HYCC1, TTLL7, SUGP2, FGFR2, IGLON5, ZBBX, RUBCN,
PSG8, PSG9, PSG6, PSG4, PSG5, PSG3, PSG1, LRRC23, DYDC2, C1orf87, GPRASP2, CHMP1B, STOM, ALDH3A1, CHMP1A, ZNF219, SMIM20, ZNRF1, PRDX5, CYP4B1, CLCF1, SUMF1, GUK1, ING5, NAA35,
TAF1A, ARMC8, ACER1, SLC25A15, SLC25A2, DNTT, FOXN4, CLPX, ADAP1, PEX5L, CEP44, CFAP45, MTX1, TIPARP, ATXN7, SLC4A2, NR1H2, EPHB2, LYPD2, TAS2R38, WDR93, IL18BP, USP4, GLIPR2, ZNF781,
CARD16, MYMK, MAPKAP1, NPS, GSK3B, DRC9, LETM1, RARB, BRPF3, NICOL1, FBXO38, HSPA14, IL3RA, SMN1, MPZL3, RSPH1, COL11A1, QTGAL, LANCL1, C7orf57, INSM2, OR10C1, IFT56, VPS53, POLDIP3,
DNAAF4, BUD31, FSIP1, AGAP2, RSPH3, MRPL9, LINGO2, LSM11, CIB4, CIMIP1, ZDHHC4, TMC5, LILRA4, PPP1R37, S1PR1, ANO8, AGBL4, TBC1D14, ATP2B4, DNAI1, DNAI2, OXR1, IFT70B, CSGALNACT2, TMEM128,
ELMOD2, NPM2, ENO4, STING1, SLC34A2, PDZD8, MTRF1L, UNC13A, NPHP4, FLJ22184, ADCK2, TMEM116, FOXJ1, CFAP53, JMJD7, PLA2G4B, JMJD7-PLA2G4B, CCDC85C, CAPSL, HMGN3, MPV17L2, TAMM41, TSPAN12, BEGAIN, HAUS5,
SPAG6, CEP97, CCNG2, SAMD10, CYTH2, ZNF677, PLK5, NUP54, RABL2B, TRIM17, DGCR6, DGCR6L, TMCO5A, PAIP2B, PTEN, MUC16, CEND1, MAP1A, CPED1, SELENBP1, MVB12A, CDK5RAP2, SMCO1, KCNK10, HSD11B1,
NMRK1, EFCAB7, CARHSP1, RABL2A, FAXDC2, TXK, NME5, IPCEF1, MED28, LSM8, HPS1, ZNF140, SAMD14, ZNF326, CEBPZ, SKP1, CTDNEP1, B9D2, CCDC181, RSPH4A, TRIM64C, TRIM64B, SCP2D1-AS1, IFI27L2, UBE3C,
MUC5AC, SAXO4, COMMD3-BMI1, SERPINB4, LRP10, MYCBPAP, SLC50A1, TMEM145, C4orf50, RIMBP2, CFAP68, GOLGA1, ZCCHC10, DNAJB1, TRIM13, SCNM1, SART1, MRAP2, VSIR, FOXN1, DPCD, SMYD4, TRIM46, DNAH9, NF1,
SLC44A4, AGPAT4, FAM185A, PKM, ARHGAP10, PTGFRN, CIAO2A, NUDC, HIBCH, FAM9C, SFRP2, TEX12, TBC1D9, CIMIP2B, LTN1, FGF17, TP53I13, TCP10L3, MROH8, LRRC14, SF1, RARS1, PCDH9, ELOVL1, TP73,
NCSTN, CALCR, C16orf89, DNALI1, EFCC1, ZNF239, GOLGA8R, GOLGA8N, MED24, ACVR1, TMEM102, NODAL, ZC2HC1B, AKR1C1, TEKTL1, CSPG4, CYREN, TSG101, ST13, RGMA, GPX7, GINS4, NPY5R, HNMT, VWC2,
ZW10, LINC01164, PHC1, NCS1, DPH2, TRIAP1, CFAP298, ETNK1, BCO1, PCOLCE, BOD1, BOD1L2, IFT54, NPLOC4, GATA6, MROH9, XPO5, UBE2U, C11orf86, SLITRK5, RERGL, SLC12A8, XBP1, CCDC60, KCNQ5,
EXO5, CPXM2, SUGT1, ZNF485, TASL, ANO3, PCDHGA1, GRPEL2, GCNT1, FANCI, SIGIRR, SENP6, WNT2, GMCL1, ANXA11, SLC35E1, SPIB, SERPINB3, PCBP2, CDC37L1, ATP6V0B, RASA1, ZNF644, EML5, EIF2AK3,
ADGRA3, PCOLCE2, CCDC198, LHFPL7, ING1, RRP15, CX3CL1, ARMC5, SLC25A11, CCDC142, SH3BP4, LOC401589, MAP3K7CL, ATP11A, FOXO1, ARHGDIG, ALPL, SPP1, TMEM94, CRCP, PDLIM3, TEP1, SMAP2, NOLC1, PLD6,
BPIFB1, LOC102723962, EID2B, CCDC170, CDH20, EVI2A, DOCK9, CPNE8, FDXR, LOC100996342, PLEKHS1, B2M, ADGRG1, FIRRM, LPP, PKD2, LONRF3, GOLGA7, PTP4A1, PTP4A3, GOLGA7B, LOC728763, ACOT9, PPP3CA, FCRL2,
ZNF672, ZNF222, ARRDC5, HACD2, EPHX3, CBX4, LTF, ODAD2, ZMAT2, GLMN, HABP4, BSPH1, LTK, CMTR1, PRKACG, CFAP47, PLSCR4, BCKDK, PROCR, IL5, LRATD1, RNF112, ALDH1A1, XKR7, PCSK6,
TASOR, TDO2, C20orf144, CLXN, ADAMTS18, ZFP57, PPOX, WDR45B, GLB1L, PKN3, TP53TG3, METTL15, NUP62CL, DNAH7, VRK1, CRIPT, TECTA, STYX, LINC01553, MRPL13, STOML3, SPG21, MTIF2, PTPRH, SLC24A1,
OSBPL8, CDC23, ARHGAP27, MTMR6, SYT2, ERICH3, MARCHF8, C3orf36, APOBEC3H, LPAR6, HSF5, DEGS1, GTF3A, DNAJB13, MED13L, YTHDF3, FILIP1L, GABRB1, ZNF576, RAG2, RGL4, CFAP144, FOXK2, TUBB4B, DAW1,
GCM2, SRF, PAX6, ZBTB21, TM6SF1, SPAG8, PDC, RAB33B, LZTS2, TMEM108, EGFR, NXPE3, RPS6KA5, STX11, TBC1D20, PLAUR, BASP1, VANGL1, MSL3, PIANP, S100A2, ERICH5, ZUP1, MBTD1, FAM9A,
USP36, ZNF821, D2HGDH, WWTR1, EVA1A, DFFB, CFAP69, SPATA13, UNC93B1, TOP3A, GPATCH4, TREML2, OSGEPL1, ENTPD2, FGF7, LYG2, DUSP26, C10orf95, RNASE2, ESM1, PDE6A, CC2D2A, GAPVD1, ASPH, NISCH,
NXN, FBF1, SCG5, HPCAL1, NCALD, FOXA2, IGFBP7, ZNF92, ZNF680, CEP63, SKA1, DEFB107A, LINC02908, RBM33, YIF1A, NECAP1, PRORP, NIBAN3, SRSF4, GPX4, TTC31, CLDND2, OTOR, LXN, SDR16C5,
ZFP92, CHCHD1, TRIM31, AGR3, ARHGEF6, SNX24, LOC102724038, TNFSF10, SLC17A3, ZC3H6, LOC285095, RAD51AP2, XKR6, MROH1, NPY4R, SYN3, TJP2, DNAAF5, CASP3, ENTPD8, SLC19A3, DNAH6, ZNF695, EMC6, PCNX3,
SETD4, AKAP19, LARS1, ZNF512B, LOXL2, ATL2, GTPBP1, DTHD1, ANKRD33, GREB1L, CARF, ZFP2, SLC7A3, C6orf163, TMEM117, CYP27A1, RWDD3, SNX18, PCYOX1L, TFF3, MIR3064, TPRKB, SLC27A2, GMPR2, KRT75,
LRRIQ1, SOX6, NPR2, HTR5A, VRTN, CYP46A1, SLC34A1, RNF2, TRPM5, SGIP1, IQCK, RIIAD1, ALB, SIX1, SMC4, L1TD1, CFAP96, CNTN3, PINX1, NOTO, HDC, SLC6A20, ZMYND11, TGFB1I1, FGF10,
CTDSPL2, ZNF628, HES3, DENND5A, GLYATL2, SHF, TRAF4, IL13, ADGB, DCTN4, OTULIN, NAIP, SLC11A1, KLB, SOX2, ERG, EXOG, HES6, ARHGEF9, HSPH1, IGF1, MGAT4B, SPAG1, SEC22A, SMG1,
GCH1, CLDN22, CBLC, PDILT, MRFAP1, TUB, MIIP, ADAMTS5, PLA2G6, RPIA, COPS6, ABCB6, CNTLN, CFAP73, SLC25A37, LRRIQ4, LYRM4, S100A11, SOWAHA, HAAO, SCAPER, GEM, KLHL11, TMEM119, EPB41L1,
ZNF626, SWSAP1, UGDH, CCKAR, PCDH8, KCTD6, BCL6B, LIPH, VPS11, TEX14, SPACA9, SLC30A7, SRGAP3, LRRC26, NIT2, PRR12, PPP1R3D, MFSD6, ALOX5, DCAF8L1, ADGRE1, VNN2, ZNF740, IGSF9, ECI2,
ZNF268, NFIC, C2CD4C, CHLSN, SEMA3F, UNC45B, MAP9, CNST, GSN, RAB3D, S1PR3, DCDC1, PRR11, IRAK3, C18orf63, MALRD1, YBX3, BTBD10, PIK3C2B, SPATA18, STPG4, NTN3, NSUN3, LRAT, RBP7,
DHX40, MUC5B, RUFY3, SLC46A3, SSTR2, TMEM182, SLC46A1, NUCB2, LMBR1L, DHX35, TAC3, NANOS3, CAV2, DNAJB6, PLEKHA7, AARSD1, AGBL1, OTOP2, CAMK1G, KRT76, TRAPPC8, PIGK, ZNF350, FAM174A, LIN7B,
OSBPL3, ACAP1, RETREG3, NTAN1, ANKFN1, RHOB, HOXA1, MED26, FAM43B, FCSK, OR51B5, FHIP1A, FSD1L, GIPC2, GPR183, CBARP, CDNF, SLC41A3, UNKL, KLC2, LRRC3, ALPK1, CCDC38, DNAJC1, LRCH3,
ATXN7L3, STAU2, BBIP1, AKAP9, CUL9, MUC3A, UBE2QL1, SLC25A6, SLC25A5, SLC25A4, SAP18, REST, IL20RA, THRA, SLX9, IGFBP3, ZNF77, FYCO1, PTGES2-DT, INSYN2B, BEND7, TMEM59L, CNPPD1, ZNF438, CSRNP1,
ERLIN2, RPS6KB2, ADCY1, ARHGEF38, QRFPR, STN1, MUC15, STON1, STON1-GTF2A1L, CLGN, TNRC6A, PCDHA4, CEP20, RNF212, OSM, ZFP36, EDDM3B, PAGE5, PAGE2, PAGE2B, PRRC2C, RTL8B, RTL8A, RTL8C, RXFP1,
AGBL3, EXTL1, CLDN12, ZNF286B, KLHL6, SLITRK6, IRF9, ZMYM2, CCDC182, KRT79, SPTLC3, ZNF410, RNF4, TMEM248, PSD2, NLRP2, ZNF554, ST6GALNAC1, TPH2, UBE2H, OTUD4, KRT71, ARHGAP11A, SPEG, CDKL4,
APBA2, EPCIP, FAHD2A, SPATA6L, SPA17, TMEM60, TNFRSF10A, RUNDC3B, CA11, ARHGAP26, RPS16, KLF4, PAPSS1, ANXA2, LOC102724536, CCDC106, PKN1, THOP1, DEFB133, DDI1, FHDC1, TMC4, LMAN2L, SIX6, COLCA1,
ATF5, SRC, PRSS38, CDC42SE1, STRIP2, SRPK2, KCTD10, FOXA3, NALCN, CRAMP1, NWD2, PLAAT3, PLAAT2, JKAMP, PLET1, ANXA3, LOC102723475, RASGEF1A, TNK2, GLOD5, CCDC157, PRSS21, DPEP2, CMC4, SCML2,
WDR77, TLDC2, PRDX3, TTBK2, P2RY2, ZNF638, ARMC9, KHK, CBFB, PARM1, PPP1R35, DCAF13, DLGAP2, ZNF584, KRT17, TBC1D26, ASTE1, ABHD11, WDR19, CCDC172, MRPL44, CEACAM19, TP53INP1, TRPT1, PGS1,
MCCD1, CHIC2, CHIC1, ACKR2, ASB10, REC8, FIBCD1, OTUD3, C19orf81, SNCA, SVEP1, SNX1, C18orf54, MAGI2, TNFRSF8, MCOLN1, PPIL6, REDIC1, FAM184A, SLITRK1, NOTUM, ADGRE3, KCNK15, CPSF4L, HIPK1,
CCDC6, SIRT1, SLC35E2A, GRIN2A, CROT, CNR1, SF3B5, NSDHL, LRRC3B, NME6, BCDIN3D, C1RL, CLMN, OR10X1, SLC22A5, COL19A1, IFNA21, IFNA6, IFNA8, IFNA2, IFNA1, IFNA7, IFNA5, IFNA4, IFNA13,
IFNA10, IFNA16, IFNA14, CDK5RAP3, TTC38, ADH7, TMEM229A, RASAL2, CCDC149, CFB, PRRT2, EIF4G2, ZER1, USHBP1, MGRN1, CAPN12, ARHGAP32, COPRS, VILL, DNAH14, SIM1, IL25, CCDC7, RBM47, ABCC3,
PLXNB1, CGREF1, CD3D, ZNF813, CENPE, GFM1, ARL14, CSTPP1, KMO, ELOVL2, BACH2, WNT10B, NHP2, ZDHHC18, NXF3, IFT46, MARS2, STT3B, BAG2, RWDD4, NUFIP1, GMPPB, IFT140, PSMB1, EFCAB14,
DNAAF11, RMDN1, GRTP1, SLC7A6OS, REN, DCDC2, RCHY1, PKD1L1, USP28, METTL26, GBGT1, TKT, UBALD2, PTPN7, MCL1, MAP3K5, COMMD2, YIPF4, ARL13B, FHIP2A, ZYG11A, DCTN2, LOC101928881, CWC15, HSPD1,
DNAJC27, WNT6, ZNF184, DENND11, HSPA1A, ZKSCAN1, ELF2, NLRP11, SLC12A2, FBXO8, RAD23A, SELENOP, AKAIN1, FOS, VSTM1, NUP214, MAP1B, RCBTB1, SERPINB5, SCUBE2, TULP2, GUCA1B, AKAP14, HYAL3, KHDC4,
OR51Q1, LMNTD1, GATA2, TMEM260, AGT, HK1, MTFMT, LCN15, FFAR3, CCPG1, MAML2, UCHL3, BMX, EBPL, GET3, GMDS, DIS3, HSPA1B, ALPK2, SP6, RASGRP4, TAX1BP1, CFAP210, CCDC121, PAK5,
OGDHL, TMEM201, RASGEF1B, GPBAR1, DNAAF6, GSTA5, GSTA1, GSTA2, GSTA3, ACP6, SPINDOC, DYRK1B, LOC101929926, C6orf132, SLC25A23, SGCZ, F3, SH3GLB2, ARHGEF2, MRAP, MYOG, LSM10, FAM161A, PTPRF, CCDC89,
XIRP2, GRK4, GPR160, MTMR2, BRD3, GPR83, ABCC9, CFAP141, DNAH1, ARMH4, TIMM10B, MFSD6L, TMPRSS15, GCSAML, PIGP, ANKRD46, CSNK1G2, SAMD15, ARFGAP2, NRDC, HPRT1, C1orf141, EMCN, KCNJ16, IRAK2,
IL33, DLGAP1, MCM5, ICOS, ADAT3, MAB21L4, GPR157, ACLY, PWWP2A, DHRS7B, MRPL22, ZNF502, NREP, SNUPN, FAM170B, GNAI2, ZSWIM8, PILRA, MRO, ZNF780A, ZNF780B, RYR2, DZIP1L, WFIKKN2, GPR19,
SUDS3, FMO1, KRTAP24-1, CCDC171, ZNF71, TCIRG1, MROH2A, ZNFX1, DCAF12L1, PDSS2, LYPD5, NUFIP2, ASRGL1, TMEM130, BSND, KRCC1, FOXC1, KIF5C, TUBA1A, RBM12B, C9orf40, KCNAB1, IFRD2, BCAS1, TTC39A,
NPHS1, SELENOH, PDRG1, NHERF2, WFDC2, GRK6, CTTN, GPAT2, CD1B, STARD8, MARCHF4, TRAK1, BTG1, PRICKLE3, SLC27A4, ZNF669, NBAS, SCGB1D4, RCOR2, CBX8, PPME1, TOX3, TMEM8B, LIN52, ERICH2,
AURKAIP1, RPS12, KCNK6, NPEPPS, MMP26, ABHD5, DMAC2, NLK, FRMD7, RIOK2, ARMCX5, BOLA1, WDR83, HORMAD1, TAF8, COMMD3, NDE1, SPICE1, KLHL31, CHRDL1, ZNF311, DPYSL4, KCND1, ING3, PKD2L2,
EML2, LY9, JSRP1, CNTN2, ANKRD30A, ASS1, PDE8B, CHCHD7, TFB2M, IL36RN, LGI2, NEU1, DNAH11, PDE11A, CFDP1, HIKESHI, BLTP3B, OR51M1, B9D1, SWAP70, WNK4, CENPBD1P, IFNGR1, B4GALNT3, NMD3,
FLJ20712, XPO7, PRSS33, PSKH1, PALMD, AREG, ZC3H15, NFU1, RNF6, USP48, KRT7, NUDT13, FMC1-LUC7L2, EXOC7, DDX51, LOC100129603, ZNF346, MLST8, SEPTIN6, SEPTIN11, MARCHF3, RAB2A, SEPTIN8, CFAP206, LRFN2
